Organism: Homo sapiens
Source: DSigDB
Evidence: text mining of abstracts

Genes named with it (5):
- GRIN2A (glutamate ionotropic receptor NMDA type subunit 2A): PMID 21789901, 23151080, 22057830, 22870316, 21549356, 21277878
- GRIN2B (glutamate ionotropic receptor NMDA type subunit 2B): PMID 21789901, 22171047, 23151080, 20739572, 24704516, 22057830
- NDOR1 (NADPH dependent diflavin oxidoreductase 1): PMID 22819535, 22171047, 22580349, 20639432, 21352890, 20739572
- SLC25A20 (solute carrier family 25 member 20): PMID 20138845, 22114158, 19879261, 21256930, 21256930, 21739364
- SLC6A3 (solute carrier family 6 member 3): PMID 22218089, 20438814, 20060035, 21333709, 21277878

Compound: 2-Amino-5-phosphonopentanoic acid
